Organism: Mus musculus (genes given as human orthologs)
Source: Harmonizome dataset MPO Gene-Phenotype Associations
Set type: phenotype
Association: gene-phenotype associations from phenotyping studies of knockout mice
Measurement: association by various assays depending on phenotype

Genes (26):
ALDH1A2 CHD7 CHRD CRK DLL4 EDN1 EDNRA EGLN3 ENG ENPP1 F2R FBLN1 FOXM1 FOXO1 HOXA1 MRTFB OTULIN P2RX4 PAX3 PHOX2B SDHD SEMA3C SHC1 SIX1 TDG
VEGFA

Gene list: abnormal carotid artery morphology
any structural anomaly of the bilaterally paired branched arteries that deliver oxygenated nutrient filled blood from the heart to the head, neck, and brain; of the two common carotid arteries, which extend headward on each side of the anterior neck, the left originates in the arch of the aorta over the heart; the right originates in the brachiocephalic trunk, the largest branch from the arch of the aorta; each common carotid artery divides into an external and an internal carotid artery near the top of the thyroid (Mammalian Phenotype Ontology, MP_0004181)
Link: http://www.informatics.jax.org/searches/Phat.cgi?id=MP:0004181
